Organism: Canis lupus familiaris
Source: Gene Ontology annotations
Aspect: biological process
Evidence codes: IEA electronic annotation

Genes annotated directly (3):
- POU2F2 (POU class 2 homeobox 2): involved in, IEA
- SLC22A1 (solute carrier family 22 member 1): involved in, IEA
- SLC18B1 (solute carrier family 18 member B1): involved in, IEA

GO term: spermidine transport
The directed movement of spermidine, N-(3-aminopropyl)-1,4-diaminobutane, a polyamine formed by the transfer of a propylamine group from decarboxylated S-adenosylmethionine to putrescine, into, out of or within a cell, or between cells, by means of some agent such as a transporter or pore.
Identifier: GO:0015848
Parent terms: is a polyamine transport
Child terms with annotated genes: spermidine transmembrane transport (2)
